microRNA set: NCALD
Species: Homo sapiens
Database: miEAA, NPInter mature

microRNAs (22):
- hsa-miR-644a
- hsa-miR-1178-3p
- hsa-miR-586
- hsa-miR-2110
- hsa-miR-132-3p
- hsa-miR-1284
- hsa-miR-181c-3p
- hsa-miR-597-5p
- hsa-miR-664a-3p
- hsa-miR-181d-5p
- hsa-miR-200c-3p
- hsa-miR-138-2-3p
- hsa-miR-508-3p
- hsa-miR-181a-3p
- hsa-miR-4262
- hsa-miR-509-3p
- hsa-miR-550a-3p
- hsa-miR-3145-3p
- hsa-miR-212-3p
- hsa-miR-181b-5p
- hsa-miR-1299
- hsa-miR-10b-3p
